NONHSAG049733
Homo sapiens, miEAA, NPInter mature

microRNAs (4):
- hsa-miR-100-5p
- hsa-miR-146a-3p
- hsa-miR-146b-5p
- hsa-miR-7153-5p
